Nasu-Hakola disease
Mus musculus, Rat Genome Database disease ontology annotations

A syndrome that is characterized by progressive presenile dementia and recurrent bone fractures due to polycystic osseous lesions of the lower and upper extremities that has material basis in homozygous mutation in the TYRO protein tyrosine kinase binding protein (TYROBP) gene on chromosome 19q13 or homozygous mutation in the triggering receptor expressed on myeloid cells 2 (TREM2) gene on chromosome 6p21.

Identifier: DOID:0090112
Synonyms: brain-bone-fat disease; NHD; PLO-SL; PLOSL; PLOSL1; polycystic lipomembranous osteodysplasia with sclerosing leukoencephalopathy
Parent terms: is a syndrome; is a subacute sclerosing panencephalitis; is a Polycystic Lipomembranous Osteodysplasia with Sclerosing Leukoencephaly
Evidence codes: IAGP association of genotype and phenotype; ISO sequence orthology

Genes annotated directly (2):
- Tyrobp (TYRO protein tyrosine kinase binding protein): IAGP from MouseDO; ISO from OMIM; ISO from ClinVar PMID:10888890; 1 more
- Trem2 (triggering receptor expressed on myeloid cells 2): ISO from CTD; ISO from ClinVar PMID:12925681
